ZNF223 (zinc finger protein 223)
Homo sapiens, ChEA3 tissue library, liver

Content: genes co-expressed with the factor in samples of this tissue

Co-expressed genes (300):
FLRT3, PDIA6, PLEKHH1, HNRNPA1P27, COL4A5, S100A13, AFP, SLC1A3, RP11-420K14.1, COL4A6, PDIA4, VN1R51P, OFD1, CXCL17, SPINK1, ANAPC4, CRELD2, MAGED4B, HSP90B1, AK4, FYRD1, HYOU1, CAPRIN2, MOSPD1, DRAXINP1,
CLDN18, MS4A18, ZNF761, HSPA5, GGT3P, SPINT1, LGI4, PRPF39, SLC25A36, PRSS46P, ZNF614, AC078899.3, NAP1L4P1, LAMA1, PWWP3B, MAGED1, TBC1D3K, PDIA3, RCBTB1, CRELD1, OR8Q1P, PKDCC, GAS2L1P2, UBE2Q2, OCLN,
GGTLC5P, HNRNPA1P64, RFX6, NRDC, DDOST, FAM9A, TMEM50B, SMARCA1, CASK, AC226119.4, RAB15, DNAJB11, GPC3, LCN9, PGF, OTX2, MERTK, ZNF558, FLRT2, MANF, TOP6BL, ZG16, ZNF204P, RPRM, EBF4,
MIER3, MIA-RAB4B, DOCK3, OOSP2, ESRP1, HS6ST2, CAPN12, ZNF165, ZNF189, DUSP13B, IHH, PTPRM, ZRANB3, HOOK3, CH17-248H7.2, GOLM1, STX3, KPNA3, NEU1, RP3-407E4.2, EPCAM, ZNF222, ZNF211, SYTL5, REEP1,
TSPYL2, MIS12, ZNF160, P2RY6, SSXP10, HERPUD1, CTD-2503O16.1, ZNF177, PRDX4, MICAL2, SIPA1L1, RP11-417L14.1, MYO3A, VSTM5, AC013268.3, SCMH1, CBX3P6, TOP3B, SKP2, PDCL3P4, SOS1, H2AP, NSUN7, ZMYM3, CNOT11,
CYMP, RPS6KA3, MUTYH, ZSCAN12P1, SLC9A6, NCAPD2P1, SERPINA7, ERP44, CTD-2331H12.5, ALOX15B, ZNF419, RAB17, F11R, ZNF202, C1orf116, TMED9, TCEAL9, IGSF3, ZDHHC9, KLB, ZSCAN4, HEPH, OVOL2, RP11-560L11.1, SYT6,
NT5C2, PARM1, ATP2A2, RCC2P6, CTPS2, MOB3B, ELP1, TFCP2L1, RTL9, PPP4R3A, RP11-599B13.9, NFRKB, SLC7A6OS, ZBTB40, TRNP1, HSPA4, MFSD6L, EDA2R, FAM219B, MANBA, HMGB3P31, CNKSR1, IL37, ZNF432, RPN2,
DCAF5, STT3A, MEP1A, BATF3, OSBPL2, ZNF826P, OVOL1, C5, TRPV6, JADE3, SLC7A6, APBB1, UNC93A, GGTLC3, PPIB, LL0XNC01-131B10.2, CACHD1, DDIT3, GSTA2, ASRGL1, BCORL1, FAM220CP, BIN1, CDS1, VCP,
CEACAM19, IGF2BP2, MSTO1, ZNF391, OCRL, SLC9A7, NEDD4L, SEC31A, SEL1L, RP5-1187M17.10, CAPN14, ANKRD13A, THOC5, AFDN, B4GALT4, SALL4, LRRC1, TMEM164, TUT4, ZNF841, DNAJC3, DHX32, SUCO, MAP3K9, CTSV,
PSEN1, FGB, CANX, MTA3, PGM3, STK39, MORF4L2, TNFRSF10B, ENTREP2, CDX2, GULP1, LHFPL2, MYRFL, IWS1, SI, FAM174B, ABCA7, SURF4, RGPD6, ASXL1, PRSS16, GANAB, RBM11, CACNA1F, GGA3,
PVR, TOE1, KCND1, PRKCSH, DAGLA, XXBAC-BPG111L9.8, KLHL1, F2RL1, IDH1, MBD1, ATP9A, RP11-404K5.1, BRICD5, MSTO2P, ZNF607, STT3B, SETD6P1, RP11-366M4.14, MFGE8, RRBP1, RAB5B, UBE4A, SLC35A2, GPR160, ERMP1,
ZNF415, NR0B1, NUDT9, CALR, DNASE1, RSPRY1, PDIA5, ISX, SPART, CLEC18C, FOXA1, P3H2, PHF8, IL36G, RFPL3, TMEM41B, FAM163A, ZNF547, TCAF1, A2M, RNF215, RADX, MRPL18, AP1G2, PTPRZ1
